Relations of Homo sapiens CSF3R in curated interaction databases, through Pathway Commons

CSF3R interacts with CISH (BioGRID/HPRD) [PMID 15470047]; CSF2 (DIP) [PMID 11468284]; CSF3 (BIND/IntAct/DIP/HPRD) [PMID 10364174, 10537111, 16492764]; ELANE (HPRD) [PMID 14587040]; FBXW7 (BioGRID) [PMID 23820376]; FTH1 (HPRD) [PMID 15123426]; FZR1 (BioGRID) [PMID 17001306]; GRB2 (BioGRID/HPRD) [PMID 9824671, 14557262, 17001306]; GSK3B (BioGRID) [PMID 23820376]; HCK (BioGRID/HPRD) [PMID 9790917]; INPP5D (HPRD) [PMID 15470047]; JAK1 (BioGRID/HPRD) [PMID 7512720]; JAK2 (HPRD) [PMID 7775438]; LCK (HPRD) [PMID 9790917]; LYN (BioGRID/HPRD) [PMID 8197119]; PLA2G1B (HPRD) [PMID 14557262]; PTPN11 (BioGRID/HPRD) [PMID 9824671]; SHC1 (BioGRID/HPRD) [PMID 9824671, 14557262, 17001306]; SOCS3 (HPRD) [PMID 12133942]; STAT3 (IntAct/HPRD) [PMID 9864141]; SYK (BioGRID/HPRD) [PMID 8197119]; UBC (IntAct) [PMID 17363902]; WSB1 (BioGRID) [PMID 17001306]; WSB2 (BioGRID) [PMID 17001306].
CSF3R is in a complex with FBXW7 (CORUM) [PMID 23820376]; GSK3B (CORUM) [PMID 23820376].